Kindler syndrome
Homo sapiens, Alliance of Genome Resources disease annotations

A skin disease characterized by congenital blistering, skin atrophy, photosensitivity, skin fragility, and scaling.

Identifier: DOID:0060472
Synonyms: Bullous acrokeratotic poikiloderma of kindler and weary; Congenital bullous poikiloderma; FERMT1-RELATED CONDITION; FERMT1-RELATED DISORDERS; hereditary acrokeratotic poikiloderma of Kindler-Weary; Kindler's syndrome
Parent terms: is a epidermolysis bullosa; is a photosensitivity disease; is a periodontal disease; is a Blister
Evidence codes: IAGP association of genotype and phenotype; IEA electronic annotation

Associated genes (3):
- FERMT3 (FERM domain containing kindlin 3): implicated via orthology, IEA based on unc-112 (Cel)
- FERMT1 (FERM domain containing kindlin 1): implicated, IAGP | implicated via orthology, IEA based on Fermt1 (Mmu), unc-112 (Cel)
- FERMT2 (FERM domain containing kindlin 2): implicated via orthology, IEA based on unc-112 (Cel)
